GO term: cell wall organization
Species: Candida albicans SC5314
Database: Gene Ontology annotations
Description: A process that results in the assembly, arrangement of constituent parts, or disassembly of the cell wall, the rigid or semi-rigid envelope lying outside the cell membrane of plant, fungal and most prokaryotic cells, maintaining their shape and protecting them from osmotic lysis.
Identifier: GO:0071555
Synonyms: cell wall organisation; cell wall organisation in other organism; cell wall organization at cellular level; cell wall organization in other organism; cellular cell wall organisation; cellular cell wall organization
Parent terms: is a external encapsulating structure organization; is a cell wall organization or biogenesis
Child terms with annotated genes: fungal-type cell wall organization (142); cell wall modification (3); cell wall disassembly (4); cell wall assembly (8)
Aspect: biological process
Evidence codes: IBA biological aspect of ancestor; IMP mutant phenotype

Genes annotated directly (1):
- DSE1 (Dse1p): acts upstream of or within, IMP PMID:21760783

Genes annotated directly: involved in, IBA (5):
BGL2 CAALFM_C401220CA MP65 SCW11 SCW4

Further genes annotated to more specific terms (144):
ABG1, ACE2, ACF2, ADA2, APM4, ARP2, CAALFM_C114060WA, CAALFM_C401420WA, CAS4, CAS5, CBK1, CDA2, CDC10, CDC42, CEK1, CHT3, CIS301, CIS302, CIS303, CIS304, CIS308, CIS312, CMK1, CMK2, CMP1,
CPH1, CRH11, CRH12, CSP1, CSP2, CST20, CWH43, CWP419, CWT1, DCK1, DFG5, ECM25, ECM33, ECM7, ENG1, ENT2, ERI1, EVP1, FGR41, FMP45, GCN5, GPI14, GSC1, HAC1, HHF1,
HHT21, HOG1, HST7, HWP1, HYM1, INP51, IRS4, KER1, KIC1, KRE1, KRE5, KRE6, KRE62, KRE9, LMO1, MDM10, MDM12, MDM34, MID1, MKC1, MMM1, MNN9, MNT1, MNT2, MOB2,
MSB2, MYO5, NUM11, PBS2, PDE2, PFY1, PGA1, PGA13, PGA26, PGA31, PGA4, PGA5, PGA59, PGA62, PHR1, PHR2, PHR3, PIR1, PIR32, PKC1, PMI1, PMR1, PMT1, PMT4, RAC1,
RBR3, RBT1, RCA1, RCK2, RHB1, RHD3, RLM1, RVS161, RVS167, SAP1, SAP10, SAP2, SAP3, SAP4, SAP5, SAP6, SAP7, SAP8, SAP9, SEC20, SIM1, SKN1, SKN2, SMF11, SMF12,
SNF7, SOG2, SPF1, SSK1, SSN8, SSR1, SSU81, SUN41, SUR7, TPK1, TSA1, TSA1B, UBI4, URA3, UTR2, VAN1, VPS28, XOG1, YPS7
